Phenotype: Periorbital edema
Species: Homo sapiens
Database: Human Phenotype Ontology gene annotations
Description: Edema affecting the region situated around the orbit of the eye.
Identifier: HP:0100539
Synonyms: Periorbital cellulitis; Periorbital oedema
Parent terms: is a Facial edema; is a Abnormality of the periorbital region
Child terms with annotated genes: Palpebral edema (41)

Genes with this phenotype in their diseases (70):
- ACTN4 (actinin alpha 4): Hereditary steroid-resistant nephrotic syndrome (ORPHA:656, frequent)
- ANKFY1 (ankyrin repeat and FYVE domain containing 1): Hereditary steroid-resistant nephrotic syndrome (ORPHA:656, frequent)
- ANLN (anillin, actin binding protein): Hereditary steroid-resistant nephrotic syndrome (ORPHA:656, frequent)
- APOL1 (apolipoprotein L1): Hereditary steroid-resistant nephrotic syndrome (ORPHA:656, frequent)
- ARHGAP24 (Rho GTPase activating protein 24): Hereditary steroid-resistant nephrotic syndrome (ORPHA:656, frequent)
- ARHGDIA (Rho GDP dissociation inhibitor alpha): Hereditary steroid-resistant nephrotic syndrome (ORPHA:656, frequent)
- AVIL (advillin): Hereditary steroid-resistant nephrotic syndrome (ORPHA:656, frequent)
- BAZ1B (bromodomain adjacent to zinc finger domain 1B): Williams syndrome (ORPHA:904, very frequent)
- BUD23 (BUD23 rRNA methyltransferase and ribosome maturation factor): Williams syndrome (ORPHA:904, very frequent)
- CCBE1 (collagen and calcium binding EGF domains 1): Hennekam lymphangiectasia-lymphedema syndrome 1 (OMIM:235510)
- CD2AP (CD2 associated protein): Hereditary steroid-resistant nephrotic syndrome (ORPHA:656, frequent)
- CLIP2 (CAP-Gly domain containing linker protein 2): Williams syndrome (ORPHA:904, very frequent)
- COL4A3 (collagen type IV alpha 3 chain): Hereditary steroid-resistant nephrotic syndrome (ORPHA:656, frequent)
- COQ8B (coenzyme Q8B): Hereditary steroid-resistant nephrotic syndrome (ORPHA:656, frequent)
- CRB2 (crumbs cell polarity complex component 2): Hereditary steroid-resistant nephrotic syndrome (ORPHA:656, frequent)
- CTLA4 (cytotoxic T-lymphocyte associated protein 4): Granulomatosis with polyangiitis (ORPHA:900, frequent)
- DAAM2 (dishevelled associated activator of morphogenesis 2): Hereditary steroid-resistant nephrotic syndrome (ORPHA:656, frequent)
- DNAJC30 (DnaJ heat shock protein family (Hsp40) member C30): Williams syndrome (ORPHA:904, very frequent)
- EIF4H (eukaryotic translation initiation factor 4H): Williams syndrome (ORPHA:904, very frequent)
- ELN (elastin): Williams syndrome (ORPHA:904, very frequent)
- EMP2 (epithelial membrane protein 2): Hereditary steroid-resistant nephrotic syndrome (ORPHA:656, frequent)
- EPHB4 (EPH receptor B4): Meige disease (ORPHA:90186, occasional)
- FKBP6 (FKBP prolyl isomerase family member 6 (inactive)): Williams syndrome (ORPHA:904, very frequent)
- GAPVD1 (GTPase activating protein and VPS9 domains 1): Hereditary steroid-resistant nephrotic syndrome (ORPHA:656, frequent)
- GTF2I (general transcription factor IIi): Williams syndrome (ORPHA:904, very frequent)
- GTF2IRD1 (GTF2I repeat domain containing 1): Williams syndrome (ORPHA:904, very frequent)
- GTF2IRD2 (GTF2I repeat domain containing 2): Williams syndrome (ORPHA:904, very frequent)
- HLA-DPA1 (major histocompatibility complex, class II, DP alpha 1): Granulomatosis with polyangiitis (ORPHA:900, frequent)
- HLA-DPB1 (major histocompatibility complex, class II, DP beta 1): Granulomatosis with polyangiitis (ORPHA:900, frequent)
- IGSF3 (immunoglobulin superfamily member 3): familial congenital nasolacrimal duct obstruction (OMIM:149700, occasional)
- INF2 (inverted formin 2): Hereditary steroid-resistant nephrotic syndrome (ORPHA:656, frequent)
- KANK2 (KN motif and ankyrin repeat domains 2): Hereditary steroid-resistant nephrotic syndrome (ORPHA:656, frequent)
- LAMA5 (laminin subunit alpha 5): Hereditary steroid-resistant nephrotic syndrome (ORPHA:656, frequent)
- LIMK1 (LIM domain kinase 1): Williams syndrome (ORPHA:904, very frequent)
- LTBP4 (latent transforming growth factor beta binding protein 4): cutis laxa with severe pulmonary, gastrointestinal and urinary anomalies (OMIM:613177, 1/4)
- LYN (LYN proto-oncogene, Src family tyrosine kinase): autoinflammatory disease, systemic, with vasculitis (OMIM:620376, 2/2)
- MAGI2 (membrane associated guanylate kinase, WW and PDZ domain containing 2): Hereditary steroid-resistant nephrotic syndrome (ORPHA:656, frequent)
- METTL27 (methyltransferase like 27): Williams syndrome (ORPHA:904, very frequent)
- MYD88 (MYD88 innate immune signal transduction adaptor): Waldenström macroglobulinemia (ORPHA:33226, occasional)
- MYO1E (myosin IE): Hereditary steroid-resistant nephrotic syndrome (ORPHA:656, frequent)
- NCF1 (neutrophil cytosolic factor 1): Williams syndrome (ORPHA:904, very frequent)
- NPHS1 (NPHS1 adhesion molecule, nephrin): Hereditary steroid-resistant nephrotic syndrome (ORPHA:656, frequent)
- NPHS2 (NPHS2 stomatin family member, podocin): Hereditary steroid-resistant nephrotic syndrome (ORPHA:656, frequent)
- NUP107 (nucleoporin 107): Hereditary steroid-resistant nephrotic syndrome (ORPHA:656, frequent)
- NUP133 (nucleoporin 133): Hereditary steroid-resistant nephrotic syndrome (ORPHA:656, frequent)
- NUP160 (nucleoporin 160): Hereditary steroid-resistant nephrotic syndrome (ORPHA:656, frequent)
- NUP205 (nucleoporin 205): Hereditary steroid-resistant nephrotic syndrome (ORPHA:656, frequent)
- NUP37 (nucleoporin 37): Hereditary steroid-resistant nephrotic syndrome (ORPHA:656, frequent)
- NUP85 (nucleoporin 85): Hereditary steroid-resistant nephrotic syndrome (ORPHA:656, frequent)
- NUP93 (nucleoporin 93): Hereditary steroid-resistant nephrotic syndrome (ORPHA:656, frequent)
- PAX2 (paired box 2): Hereditary steroid-resistant nephrotic syndrome (ORPHA:656, frequent)
- PIEZO1 (piezo type mechanosensitive ion channel component 1 (Er blood group)): lymphatic malformation 6 (OMIM:616843)
- PLCE1 (phospholipase C epsilon 1): Hereditary steroid-resistant nephrotic syndrome (ORPHA:656, frequent)
- PLD4 (phospholipase D family member 4): Systemic Lupus Erythematosus 18 (OMIM:621369, 2/2)
- POMP (proteasome maturation protein): proteasome-associated autoinflammatory syndrome 2 (OMIM:618048)
- PRTN3 (proteinase 3): Granulomatosis with polyangiitis (ORPHA:900, frequent)
- PSMB4 (proteasome 20S subunit beta 4): proteasome-associated autoinflammatory syndrome 3 (OMIM:617591)
- PTPN22 (protein tyrosine phosphatase non-receptor type 22): Granulomatosis with polyangiitis (ORPHA:900, frequent)
- PTPRO (protein tyrosine phosphatase receptor type O): Hereditary steroid-resistant nephrotic syndrome (ORPHA:656, frequent)
- RFC2 (replication factor C subunit 2): Williams syndrome (ORPHA:904, very frequent)
- SERPING1 (serpin family G member 1): hereditary angioedema with C1Inh deficiency (OMIM:106100, 2/2)
- STX1A (syntaxin 1A): Williams syndrome (ORPHA:904, very frequent)
- SUMF1 (sulfatase modifying factor 1): mucosulfatidosis (OMIM:272200)
- TBC1D8B (TBC1 domain family member 8B): Hereditary steroid-resistant nephrotic syndrome (ORPHA:656, frequent)
- TBL2 (transducin beta like 2): Williams syndrome (ORPHA:904, very frequent)
- TMEM270 (transmembrane protein 270): Williams syndrome (ORPHA:904, very frequent)
- TNFRSF1A (TNF receptor superfamily member 1A): TNF receptor 1-associated periodic fever syndrome (OMIM:142680, 43/183); Tumor necrosis factor receptor 1 associated periodic syndrome (ORPHA:32960, occasional)
- TRPC6 (transient receptor potential cation channel subfamily C member 6): Hereditary steroid-resistant nephrotic syndrome (ORPHA:656, frequent)
- VPS37D (VPS37D subunit of ESCRT-I): Williams syndrome (ORPHA:904, very frequent)
- WT1 (WT1 transcription factor): Hereditary steroid-resistant nephrotic syndrome (ORPHA:656, frequent)

Further genes annotated to more specific terms (41):
- ACTB (actin beta)
- ACTG1 (actin gamma 1)
- ADAMTS2 (ADAM metallopeptidase with thrombospondin type 1 motif 2)
- AIP (AHR interacting HSP90 co-chaperone)
- ANTXR1 (ANTXR cell adhesion molecule 1)
- CACHD1 (cache domain containing 1)
- CAMTA1 (calmodulin binding transcription activator 1)
- CDH11 (cadherin 11)
- COL1A1 (collagen type I alpha 1 chain)
- COL5A1 (collagen type V alpha 1 chain)
- COL5A2 (collagen type V alpha 2 chain)
- DHX30 (DExH-box helicase 30)
- EFEMP1 (EGF-like fibulin extracellular matrix protein 1)
- FBXO11 (F-box protein 11)
- FOXG1 (forkhead box G1)
- FRMD4A (FERM domain containing 4A)
- GNPTAB (N-acetylglucosamine-1-phosphate transferase subunits alpha and beta)
- GPR101 (G protein-coupled receptor 101)
- GSN (gelsolin)
- KAT6A (lysine acetyltransferase 6A)
- KCTD1 (potassium channel tetramerization domain containing 1)
- KNSTRN (kinetochore localized astrin (SPAG5) binding protein)
- KPTN (kaptin, actin binding protein)
- MED12L (mediator complex subunit 12L)
- MED16 (mediator complex subunit 16)
- PEX2 (peroxisomal biogenesis factor 2)
- PEX5 (peroxisomal biogenesis factor 5)
- PIK3CD (phosphatidylinositol-4,5-bisphosphate 3-kinase catalytic subunit delta)
- POU4F1 (POU class 4 homeobox 1)
- PSPH (phosphoserine phosphatase)
- RBMX (RNA binding motif protein X-linked)
- RIN2 (Ras and Rab interactor 2)
- SHANK3 (SH3 and multiple ankyrin repeat domains 3)
- SLC29A3 (solute carrier family 29 member 3)
- SLC35C1 (solute carrier family 35 member C1)
- SNX14 (sorting nexin 14)
- SOX18 (SRY-box transcription factor 18)
- SPTBN1 (spectrin beta, non-erythrocytic 1)
- TGFBI (transforming growth factor beta induced)
- XPNPEP2 (X-prolyl aminopeptidase 2)
- ZNHIT3 (zinc finger HIT-type containing 3)
